Organism: Homo sapiens
Source: Harmonizome dataset Pathway Commons Protein-Protein Interactions
Set type: interacting protein
Association: protein-protein associations from low-throughput or high-throughput protein-protein interaction data
Measurement: association by data aggregation

Genes (640):
ATP2B1, IGF2R, ABCD1, ITGA3, POFUT4, EIF4G1, IKBIP, PLIN3, DNM2, CCT8, PABPC4, RNPEP, TREML2, GPRASP2, RFC3, HSP90AA1, SLC3A2, INTS3, NOTCH3, PPT1, CHI3L1, RHOT1, HELLS, CCT7, CAMK2D,
IMPA1, NUP93, MAP7D1, NSF, P4HTM, SFMBT1, PABPC1, ESYT1, HNRNPD, ATP6AP1, SERPINB4, TRIM21, HSPA6, SCFD2, NUP210, HNRNPR, USP37, DYNC1LI2, E2F3, AHCY, SLC25A5, PARP1, ADK, SGSH, PSMC5,
EEF1D, MCM2, RARS1, NONO, KIF5A, SLC25A3, CAT, TFRC, VDAC2, HIVEP1, HSPA5, HEXA, NOLC1, KDM1A, TUBB1, ACTN1, PDHB, TXNDC15, TARS1, TUBB2A, LNPEP, CNOT10, XRCC4, VCP, HADHB,
GALK1, DDX21, HNRNPU, BORA, SIAE, ALPI, TMEM33, PLA2G15, EEF2, OTULINL, AP1B1, VAPA, CLN5, ATG7, PPP2CB, TPP1, PRKACB, SDHA, CARD9, NCAPG, ERLIN2, XRCC6, RAB5C, PRKACA, MYBBP1A,
TECR, LMNA, IKBKG, STK38, ATL3, DPP7, LPCAT2, GNS, NCSTN, FKBP10, MAN2B1, ZWILCH, OGT, TCF7L2, DDX41, ATP1A4, CUL4A, PPP1CC, ALDH2, RFC4, ARHGEF7, APC, KIF5B, ALB, EIF4B,
L3MBTL3, RRM1, KEAP1, TUBB4B, EIF3B, NCKAP1L, KIF5C, DNAJA1, MYO1A, PSMD2, GAA, TRIM28, CYRIA, RNH1, BUB3, ZMPSTE24, RBBP4, EFTUD2, PRPF31, QPCTL, DNM1, CANX, DHX33, GARS1, XPOT,
PGAP1, FAR1, XRCC5, KPNB1, EIF3H, ARIH1, PLAA, GART, NUDC, CYFIP2, P4HA1, MYO1F, ZNF300, IDH2, ACTN4, ATP1A1, HSPD1, ZBED4, IMPDH2, SMARCB1, HSP90AA4P, ACTB, AGPAT5, FOLR1, PRR4,
RAB5B, HEATR3, NEK9, SLC25A4, PFKP, ZNF148, CEBPZ, EXOC5, NOMO1, LGALS3BP, OGDHL, ITGA5, MYO10, SSR1, AKAP8, NRDC, TP53BP1, LAMA5, IARS1, RPS6KA2, HAT1, NIBAN1, TPBG, NOC2L, CPSF6,
BZW2, SETD3, SYNE2, TCERG1, MTA2, COPG2, RPS6KA1, ALDH1L2, APEH, ERGIC3, SCARB2, TRAP1, CDC25A, CD276, SH3BP1, OPLAH, HYOU1, A2M, RHOT2, CLU, IDH1, RPS20, GNAI3, LPCAT1, STT3B,
CUL4B, LAMC1, HSP90AB2P, CCT5, PRKCD, ERO1A, PSAP, PDCD4, IPO5, RPS3, FBN1, PTK2B, CD44, GPT2, RPLP0, SF3A1, UBC, DHX9, CLGN, XPO7, MCM6, NUP205, PSMD7, CSE1L, BAG6,
GLMP, MSH2, PLS1, SLC27A4, ZRANB1, DNM3, CLTC, PSMD14, HARS1, ACTN3, PLEC, SEC23B, SCYL1, ATAD1, ENOX2, ECE1, AOPEP, KPNA2, TUBB3, HIVEP2, ATP2A1, TNRC6B, UBA52, NPC1, CORO7,
OGDH, ELMO2, DBT, CLPTM1, INTS6, HLTF, USP47, LANCL1, CDC25B, KHSRP, ATP6V1B2, WRN, TUBGCP2, PLOD2, RUVBL2, DHX15, PCLO, RFC1, HSPA13, DHCR24, ATXN10, KRT14, RAB13, CSTF3, PPA2,
PRKAG1, BSG, CTSD, TMPO, KARS1, SYTL4, PSMD6, PLOD3, UBE3C, CAND1, ESYT2, KRT9, ECI2, EIF3L, RFC2, DCTN2, GRK2, SLC25A24, RAD17, SEL1L, ZNF770, SLC25A6, MCM4, SEC63, TUBB8,
HGS, GFPT2, ARHGAP4, ATP1B3, TMBIM4, PABPC3, CLASP1, VPS35, TUBAL3, COPB2, TMX3, AHCTF1, CUL1, GNAO1, LRRC59, DLST, POLD1, LAMP2, TAB1, SKP1, ATP1A3, ACOT8, PSMC6, PLEKHA7, SYNCRIP,
GUSB, SYNE1, SCD, EMC1, NUP98, ADGRE5, TUBB4A, HSP90AB1, ACADS, AP3B1, EYS, HNRNPH1, EIF3E, NUP153, DNM1L, NSD2, PMM1, DNAJC9, KLC1, LARS1, COPG1, N4BP3, ACADM, TFAP4, PSMD1,
TRRAP, CAPN2, PRMT1, RGPD6, PCBP1, COL5A1, SPTAN1, AGO3, LBR, FASN, BTRC, KAT2A, SERPINA1, PSMD3, GPD2, PLXNB2, MYO1E, HADHA, IKBKB, ASAH1, AARS1, TRIP13, ZC3H11A, FDFT1, HSP90AB4P,
FAF2, SQOR, CARS1, MYO1B, SP1, ALDH18A1, ADGRF5, LRPPRC, PSPC1, GMPS, TSPEAR, RAB5A, ITGB1, MARCKS, SERPINB8, COPS4, RBM10, SRPRA, SPTBN1, ARHGEF2, EIF3C, GBA1, PRMT5, CSDE1, UCHL3,
ADNP, DHCR7, ATAD3A, TIMM50, MYO1C, ATP1A2, SCAMP3, SLC16A3, STAT3, ATP2B4, CCT3, ATP2A2, CLPX, HERC2, VAPB, BABAM2, SPIN1, CRTAP, P3H1, CLNS1A, KCTD12, ATP2B2, LAMP1, COLGALT1, CTNNA1,
DSG1, PFKL, RPS27L, ACTN2, HSPA9, DYNC1I2, NUMA1, PHGDH, PHB2, PSMC4, ALAD, GNAI2, GNAT3, WDR77, CD109, GRK3, NEURL4, CYFIP1, ATP4A, TNXB, GNAS, ACP2, TRIM23, PPP1CB, IPO9,
POLG, AFG3L2, ITGB2, PLOD1, KRT79, ITGAV, SLC2A1, MARS1, PDHA1, UBA1, MYH9, MSH6, SLC1A5, PSMC3, CPT1A, EIF3F, USP20, VARS1, AIMP1, PDIA6, GNA13, LMAN2, IMMT, FLNA, ERLIN1,
STOM, WASHC5, RB1, DNASE2, APBA2, OTUD4, STXBP2, XPO1, CNOT3, L1CAM, PSMD13, TNPO1, CDC37, HSP90B1, UQCRC2, SUMF1, DNAJA2, SFXN3, TUBGCP3, SLC7A5, POLR1E, SCCPDH, NCEH1, PIGT, RBSN,
CCT2, PCYOX1, ATAD3C, MYO6, STT3A, PRKDC, PIGS, PLS3, SUN1, APMAP, SLC25A13, CAPZA1, CALM1, LCP1, ACLY, AP2B1, COPB1, DARS1, BTD, CD36, SCARB1, MAPK1, OLA1, CKAP4, DOCK8,
DDB1, AGO2, UBA7, ATAD3B, NAT10, EIF4A1, TUFM, ACTG1, NPLOC4, ATP2A3, SERPINH1, SEC61A1, EIF3D, CFLAR, GNAL, ATP5F1B, NDUFS1, CTPS2, POLDIP3, CTPS1, LRRC8C, ATP6V1H, IPO8, SLC25A12, PSMD12,
ATG12, SLC25A10, GFPT1, MATR3, SHOC2, M6PR, CCT6A, KTN1, MOGS, CCDC9, DPYSL2, FKBP9, PSMD11, CNOT11, ACTG2, XPO4, PPP1CA, TNPO2, CAP1, BTN2A1, FKBP8, NUCLEOLIN, PLK1, ATP6AP2, ILKAP,
PPP2R2A, QARS, GTPBP2, CDC34, EEF1G, SMPD4, EIF4A2, INTS5, IPO7, PODXL2, ATP6V1A, PDCD6IP, SURF4, DDOST, EMD, USP15, CTNNB1, HNRNPM, SMARCA1, SART3, TUBA1A, GNA12, ATP2B3, EIF4G3, FECH,
CYRIB, TUBB, PIGR, HSP90AA2P, PCBP2, ATR, GPAM, RPS6KA3, FBXW11, KRT1, COPA, PAICS, EEF1A1, VPS37C, COPE

Set: SUN2
Sad1 and UNC84 domain containing 2. SUN1 (MIM 607723) and SUN2 are inner nuclear membrane (INM) proteins that play a major role in nuclear-cytoplasmic connection by formation of a 'bridge' across the nuclear envelope, known as the LINC complex, via interaction with the conserved luminal KASH domain of nesprins (e.g., SYNE1; MIM 608441) located in the outer nuclear membrane (ONM). The LINC complex provides a direct connection between the nuclear lamina and the cytoskeleton, which contributes to nuclear positioning and cellular rigidity (summary by Haque et al., 2010 [PubMed 19933576]).[supplied by OMIM, Nov 2010] (NCBI Entrez Gene Database, 25777)
Link: http://www.ncbi.nlm.nih.gov/gene/25777
